ubiquitin-modified protein reader activity
Drosophila melanogaster, Gene Ontology annotations

A molecular adaptor recognizes and binds a target protein containing a ubiquitination modification and brings the target protein into contact with another protein to allow those proteins to function in a coordinated way.

Identifier: GO:0140036
Synonyms: ubiquitin-dependent protein binding
Parent terms: is a ubiquitin-like protein reader activity
Aspect: molecular function
Evidence codes: IBA biological aspect of ancestor; IDA direct assay; IEA electronic annotation; ISS sequence or structural similarity

Genes annotated directly (5):
- CG15118 (uncharacterized protein): enables, IBA; IEA
- Graf (GTPase regulator associated with FAK): enables, IDA (has input Egfr; part of negative regulation of epidermal growth factor receptor signaling pathway) PMID:28993397
- Pex1 (Peroxin 1): enables, ISS
- Pex6 (Peroxin 6): enables, ISS
- Plap (Phospholipase A2 activator protein): enables, IBA
